lactase activity
Bos taurus, Gene Ontology annotations

Catalysis of the reaction: lactose + H2O = D-glucose + D-galactose.

Identifier: GO:0000016
Synonyms: lactose galactohydrolase activity
Parent terms: is a hydrolase activity, hydrolyzing O-glycosyl compounds
Aspect: molecular function
Evidence codes: IBA biological aspect of ancestor; IEA electronic annotation

Genes annotated directly (1):
- LCT (lactase): enables, IEA; IBA
